Organism: Homo sapiens
Source: ChEA3 tissue library, innate immunity
Content: genes co-expressed with the factor in samples of this tissue

Co-expressed genes (300):
PRR5, FPGS, ZNRF1, MAD2L2, EHD1, PTGIR, ZGPAT, NANS, S100A3, SPHK1, MOB2, GCKR, OGFR, GADD45G, HLX, ADIRF, CHMP4B, METTL1, LIMS2, THAP3, GGN, ETV3L, SLAMF1, BAG1, ACOX3,
INAFM1, SCN1B, ADA, SLC25A28, RP4-583P15.15, LY6K, FAM186B, GCGR, TNFRSF1B, CAPSL, TRIP10, ARID5A, YJU2, STX5, CTNNBL1, STAT5A, MRPS24, ADPRS, CCDC9, BCL3, AC110615.1, RBM17, CDC42EP2, MCRIP1, NFKBIB,
TSSC4, ARFRP1, APOL2, TNIP1, RHCG, SMS, GPATCH3, C2orf76, RP11-134F2.8, MRPL14, GGCT, NECTIN2, ISG15, DNAAF1, SAP30BP, ZNF784, KRTCAP3, TRADD, TNFRSF6B, TSPAN33, LIN37, ELL, TNIP2, PERM1, ISG20,
CTU1, LENG1, ELMO3, NOD1, ZP3, RAD9A, EPOP, CTC-479C5.12, LENG9, TTC4, BCORP1, GATA5, CDC26, RP11-574K11.31, SNCG, SELENOO, LRG1, ZBTB17, STAT4, ADORA2A, RP11-465B22.3, ICAM1, UBE2J2, GPAT4, PRDM7,
BCL2A1, RBM22, CINP, DTX2, TMEM63B, AC006011.4, TECRP1, TRMT61A, CYP7B1, SMG9, SPATA31E1, MICALL1, AANAT, TREH, NFKB2, MRGBP, RPLP0P2, CFAP99, ANKLE2, CDK9, HPN, HES4, GPR42, C7orf25, SLCO4A1,
SDF2L1, RP11-468E2.4, PARP12, SMIM3, C1orf21, C18ORF21, GMEB2, ILKAP, TEN1, NCS1, UBE2S, MAD2L1BP, GJA9, TNIP3, AAMDC, NFKBIE, RP11-710M11.1, CEBPD, PDRG1, PTCHD3P1, GBP2, RILP, PLEKHO1, RP11-435I10.4, SQOR,
ITPKC, POMZP3, GFER, RELB, CCL3, SHFL, NIPAL4, FBXL8, TRAPPC6A, FBXL15, LITAF, SOCS1, R3HDM4, RHOC, PML, IL15, FFAR3, PHF11, CCM2, IL1RN, ANGPTL4, EIF1, EIF4EBP3, CTD-2192J16.22, VAV1,
ARMC5, ZNF333, ZNHIT2, ZNF579, LTC4S, SETP9, AC002398.9, RP9, RP11-397E7.4, CDCA4, RPL36AL, XRRA1, TMEM54, TNFAIP8, SSTR2, TMEM217, EMP3, GNRH2, GADD45B, LPCAT1, SLCO3A1, UPP1, ETV7, APOL1, RP11-234B24.6,
TRMT44, ATAD3B, SDHAF2, WASH3P, SERTAD1, WI2-1896O14.1, RP1-228P16.1, IFI35, CD40, AP5Z1, EXOC3L1, SCNN1D, ZNF598, DOHH, WHR1, TIMM9, SLC2A6, RPL36P2, CFD, PDSS1, C1orf122, TNFSF9, DYRK3, RTP4, TXNL4B,
ADAD2, UQCC4, YIPF2, TICAM1, C8orf76, CREB3, PTPN2, GTF2F2, SEM1, CARD16, SMIM12, SGF29, AKAP8L, KMO, PMFBP1, TEAD4, DAPK3, PPP3CC, METRNL, PTX3, TEN1-CDK3, CTD-2510F5.6, KCNN4, PRPF3, MMP24OS,
MTCP1, GPR132, IL10, LYRM4, RP11-705C15.2, G0S2, SNX22, NINJ1, RELA, COXFA4L3, ATOX1, FSTL3, CTD-3088G3.8, TYMP, MARCHF9, MB21D2, EGLN2, PGM5, E4F1, DYNLT1, SBNO2, N4BP2L1, SOD2, PLGRKT, PTRH2,
CNTD1, BANP, RNASEK-C17orf49, ATP6V1C2, RND1, MRPL27, HSCB, MCRIP2, MED10, BMP8A, CYRIA, NAPA, ITIH4, CCDC12, MMACHC, TMEM79, EMD, MANBAL, C1orf159, ZSCAN5DP, ZBTB42, TPRA1, MRPL54, EMG1, NEURL3

Transcription factor: BATF (basic leucine zipper ATF-like transcription factor)
